Organism: Mus musculus
Source: Gene Ontology annotations
Aspect: biological process
Evidence codes: IEA electronic annotation; ISO sequence orthology

Genes annotated directly: involved in, IEA; ISO (6):
- Dnaja4 (DnaJ heat shock protein family (Hsp40) member A4)
- Dnajb1 (DnaJ heat shock protein family (Hsp40) member B1)
- Dnajb2 (DnaJ heat shock protein family (Hsp40) member B2)
- Dnajb6 (DnaJ heat shock protein family (Hsp40) member B6)
- Dnajb8 (DnaJ heat shock protein family (Hsp40) member B8)
- Hspa2 (heat shock protein family A (Hsp70) member 2)

Genes annotated directly: involved in, ISO (4):
Hspa1b, Hspa1a, Hsf1, Sacs

Further genes annotated to more specific terms (2):
Ifnb1, Sorl1

GO term: negative regulation of inclusion body assembly
Any process that decreases the rate, frequency, or extent of inclusion body assembly. Inclusion body assembly is the aggregation, arrangement and bonding together of a set of components to form an inclusion body.
Identifier: GO:0090084
Parent terms: is a negative regulation of cellular component organization; is a regulation of inclusion body assembly
Regulates: negatively regulates inclusion body assembly
Child terms with annotated genes: negative regulation of Lewy body formation (1); negative regulation of neurofibrillary tangle assembly (1)
